Set: PMC8693665-mmc4.xlsx-BLM up-Gene Symbol
Species: Homo sapiens
Database: Enrichr library Rummagene signatures
Study: PMC8693665
Set type: gene sets mined from supplementary tables of open-access papers
Resource: https://rummagene.com/

Labelled up (439):
ACIN1, ACOT9, ACSS3, ADAMTS1, AEBP1, AGR2, AGR3, AHNAK, AKR1C1, AKR1C2, AKR1C3, AKR1C4, ALCAM, ALDH9A1, ALDOA, ALDOC, ALKBH5, ANGPTL1, ANGPTL2, AP1B1, AP3D1, APOE, APOH, APP, AQR,
ARFGEF1, ARL6IP1, ARPC3, ATOX1, ATP1B1, ATP5IF1, ATP5MJ, ATP5PB, ATP6V1A, ATP6V1D, ATP6V1E1, ATP6V1H, BAG2, BAX, BCAP31, BCLAF1, BGN, BID, BMPER, BPNT1, BTF3L4, BZW2, CAT, CAVIN1, CD59,
CDK2, CDK5RAP3, CFI, CHGA, CHMP4B, CHMP4BP1, CHORDC1, CHST12, CHST5, CHST6, CLEC11A, CLSTN1, CLUH, CMPK1, CNPY2, COA3, COASY, COL12A1, COL2A1, COL4A6, COL7A1, COMMD9, COPG2, COPS4, COPS5,
COX4I1, CP, CPSF2, CROCC, CSNK2B, CTHRC1, CTSA, CTSB, CYB5R1, CYB5R3, CYP51A1, CYRIB, DCAF7, DCTN2, DDT, DDTL, DDX46, DES, DIABLO, DMD, DNAAF1, DNAJA1, DNM1L, DPY30, DPYSL3,
DR1, DSP, DUT, DYNLT1, EDC4, EDIL3, EEA1, EFEMP1, EHD2, ELN, EMC1, ENDOD1, ENO2, EPPK1, EPS8L2, ERG28, ERH, ERO1A, ESYT2, ETFA, F13A1, FAM162A, FAM3C, FDPS, FHL1,
FIS1, FREM2, FRYL, FSTL1, FUCA1, FUCA2, GAK, GALK1, GALNS, GBE1, GBF1, GBP1, GBP2, GBP3, GCN1, GDI1, GFUS, GID8, GLB1, GLMN, GNAI2, GNG5, GNG5B, GOLM1, GOLPH3L,
GPC3, GPRC5A, GRSF1, GSR, GSS, GSTP1, GSTT2, GSTT2B, GYS1, H3-3A, H3-5, H6PD, HGH1, HIBCH, HK1, HM13, HMGA1, HNRNPD, HNRNPLL, HNRNPM, HSBP1, HSD17B4, HSPA9, HSPB6, HTRA1,
ICAM1, IDE, IFI30, IGF2, IGFBP2, IGFBP3, IGFBP5, IKBIP, IMPA1, INPP5K, INTS3, IRGQ, ITM2B, ITPR2, JUP, KANK2, KHDRBS1, KIF26B, KMT2D, KPNA3, KRT10, KRT13, KRT18, KRT19, KRT73,
KRTCAP2, LAMA3, LAMB3, LAMTOR3, LGMN, LMF2, LMO7, LOX, LOXL2, LPCAT1, LPP, LRPAP1, LRPPRC, LRRC17, LRRFIP2, LTBP1, LTBP3, MAPK3, MAT2B, MCM4, MCM5, MCM6, MCU, MEST, MINPP1,
MME, MMS19, MMUT, MOXD1, MPI, MRPL12, MRPS22, MRPS31, MRPS9, MSH6, MUC1, MYBBP1A, MYH11, MYOF, NAGA, NAGK, NAP1L1, NAPA, NAXE, NCBP1, NCKAP1, NCLN, NDRG1, NDUFA5, NDUFS2,
NDUFV1, NIBAN2, NIPSNAP2, NIT1, NNT, NRBP1, NSDHL, NT5C, NT5C2, NUBP2, NUDT9, NUP155, NXNL1, OGN, ONECUT3, OSTC, P3H4, P4HA1, P4HA2, PABPC4, PAK4, PALLD, PARK7, PCCA, PCID2,
PCMT1, PCOLCE, PDCD4, PDE5A, PDIA5, PDLIM1, PDPR, PELP1, PFKP, PFN2, PGM2, PHPT1, PIGS, PLBD2, PLCD1, PLOD2, PLXNB2, PMPCA, POFUT2, POLR2D, POSTN, PPL, PPME1, PPP1CB, PPP1R14B,
PPP2CA, PPP2R2A, PPP4R1, PPP5C, PPT1, PRAF2, PRCP, PRDX4, PRKAG1, PRKRA, PRPF4, PRPS2, PSMB8, PSMC3, PSMD5, PSME1, PTPRF, PXDN, PXN, QPRT, QSOX1, RAB11B, RAB1B, RAB1C, RAB23,
RAB2A, RAD23A, RALGAPA1, RAN, RARRES2, RCC1, REEP5, RNASET2, RO60, RPL12, RPL23, RPL31, RPL34, RPRD1B, RRM2B, RSU1, RTN4, S100A16, S100A4, SBDS, SCCPDH, SCGB3A2, SCIN, SCOC, SCPEP1,
SCUBE3, SDCBP, SDR39U1, SEC24A, SEC61G, SERPINA1, SERPINE2, SH3GLB2, SLC16A1, SLC25A11, SLC2A1, SLC2A14, SLC2A3, SLC39A7, SLFN5, SMARCA4, SMCHD1, SMPDL3B, SNED1, SNRPA, SNRPB2, SNRPD1, SNRPF, SOD3, SPATS2L,
SPR, SPTBN1, SRPK1, SRR, SRSF11, STARD10, STOM, SUMF2, SUMO1, SUN2, SYNJ2BP, TALDO1, TCEA3, TCOF1, TCP1, TGFBI, THBS1, THOC2, THOC5, TIGAR, TIMP1, TIMP3, TIPRL, TKFC, TMED2,
TMEM14B, TMEM14C, TMEM14DP, TMEM14EP, TMEM205, TMEM70, TMSB4X, TOLLIP, TPM3, TSNAX, TSPO, TUBA4A, TUBB3, TUBG1, TWF2, TXNDC12, UBE4A, UBL5, UBN2, UBR4, UBR5, UBXN4, UMPS, UROD, USP5,
USP7, VAC14, VASN, VASP, VAV2, VWA1, WDR11, WDR18, WFDC2, WNK1, YES1, YWHAB, ZMPSTE24, ZYX
